Organism: Homo sapiens
Source: miEAA, miRPathDB WikiPathways mature

microRNAs (2):
hsa-miR-335-5p, hsa-miR-3692-3p

microRNA set: Cholesterol Biosynthesis Pathway
